megakaryocyte differentiation
Homo sapiens, Harmonizome dataset GO Biological Process Annotations

The process in which a myeloid precursor cell acquires specializes features of a megakaryocyte. (Gene Ontology, GO_0030219)

Link: http://amigo.geneontology.org/amigo/term/GO:0030219
Set type: biological process
Association: gene-biological process associations from curated gene annotations
Measurement: association by literature curation

Genes (8):
CDKN2B, SP1, ZFPM1, TESC, GATA1, TAL1, SP3, IL11
